# pik3r1

Organism: Danio rerio
Source: FishEnrichr library KEGG 2019
Set type: genes taking part in a curated pathway

Genes (57):
actb1, actb2, arhgef1, arpc4l, arpc5a, arpc5b, bcar1, bdkrb1, bdkrb2, brk1, chrm4b, crk, diaph2, dock1, ezrb, f2r2.2, fgd, fgf10a, fgf20b, gna13a, itga10, itgb3b, kras, limk1a, limk2,
map2k2a, map2k2b, msna, mylk2, mylk3, mylk5, mylpfa, mylpfb, nckap1, pdgfra, pdgfrb, pik3r2, pik3r3b, pip4k2aa, pip4k2ca, pip5k1ba, pip5k1bb, pxna, pxnb, rac1a, rac1b, rac1l, rac3a, rac3b, rock1,
si:dkey-163m14.2, si:dkey-163m14.6, sos1, sos2, vav3b, wasf1, wasf2
